# dnajb6

Organism: Homo sapiens
Source: Harmonizome dataset GeneRIF Biological Term Annotations
Set type: biological term
Association: gene-biological term associations from literature-supported statements describing functions of genes
Measurement: association by literature curation

DnaJ (Hsp40) homolog, subfamily B, member 6. This gene encodes a member of the DNAJ protein family. DNAJ family members are characterized by a highly conserved amino acid stretch called the 'J-domain' and function as one of the two major classes of molecular chaperones involved in a wide range of cellular events, such as protein folding and oligomeric protein complex assembly. This family member may also play a role in polyglutamine aggregation in specific neurons. Alternative splicing of this gene results in multiple transcript variants; however, not all variants have been fully described. [provided by RefSeq, Jul 2008] (NCBI Entrez Gene Database, 10049)

Genes (5):
APP, CCND1, DNAJB6, DNAJB8, MIR632
